# Adult B Acute Lymphoblastic Leukemia

Organism: Homo sapiens
Source: Harmonizome dataset DisGeNET Gene-Disease Associations
Set type: disease
Association: gene-disease associations curated from genetic association studies
Measurement: genetic association by data aggregation from genome-wide association and other genetic association studies

Genes (68):
ABL1, AICDA, ARHGAP24, ATN1, BCL2, BCR, CCN2, CD19, CD22, CD34, CD6, CD80, CD86, CDK4, CDK6, CDKN2A, CEBPA, CES1, CFDP1, CXCL12, DKK3, EIF4G2, EPOR, ETV6, FCN2,
FUT4, GEMIN4, HMGB1, IGF2BP1, IGF2BP3, IGH, IKZF1, IL2, IL23A, IL2RA, IL3RA, IRX3, ISG20, JAK2, JCHAIN, KMT2A, KRT20, MAPRE1, MBL2, MME, MS4A1, MSI2, MTHFR, MTOR, MYC,
PAX5, PBX1, PDGFRB, PIK3CA, PIK3CB, PIK3CD, PIK3CG, PSMD2, PTEN, RAB5C, RAG1, RASD1, ROR1, RUNX1, SET, TNFRSF13C, TP73, VCP

Link: https://www.disgenet.org/browser/0/1/0/C0279593
